Organism: Mus musculus (genes given as human orthologs)
Source: Harmonizome dataset MPO Gene-Phenotype Associations
Set type: phenotype
Association: gene-phenotype associations from phenotyping studies of knockout mice
Measurement: association by various assays depending on phenotype

Genes (196):
ABCC3, ABCC4, ACP3, ADAMTS5, ADCY1, ADCY8, ADGRG1, ADORA1, ADORA2A, AFF2, AGTR2, ARRB2, ARX, ASIC3, ASPA, B3GNT3, BACE1, BAMBI, BBS2, BBS4, BDKRB1, CACNA1A, CACNA1B, CACNA1C, CACNA2D3,
CALCB, CAMK4, CAPN7, CCKBR, CD274, CDK5R1, CEP41, CHRM2, CHRNA4, CHRNB2, CLCN6, CLP1, CNR1, CNTNAP2, CPE, CTSC, DLG4, EDNRB, ERBIN, ESR1, ESR2, F2RL1, FAAH, FABP3, FBXO11,
FLNC, FMR1, FRMPD4, FRZB, FXR2, GABBR1, GABBR2, GABRA4, GABRR1, GALR2, GBX1, GIT2, GNAO1, GNAZ, GPR3, GRIA1, GRIA2, GRIA3, GRIA4, GRIK1, GRIK5, GRIN2A, GRIN2D, GRK5, GRM5,
HCN1, HDAC4, HDC, HMGN3, HOXB13, HOXB8, HOXD1, HTR1F, HTR3A, HTR7, IFNGR1, IL10, IL6, KCNA1, KCNA6, KCND2, KCNIP3, KDM8, KIF1A, LEP, LGALS1, LMO7, LPAR5, LXN, MADD,
MAP4K5, MC1R, MECP2, MGLL, MICOS10-NBL1, MMP24, MMP9, MRGPRD, MYO7A, MYSM1, NAV2, NDN, NDUFS4, NF2, NGF, NIPSNAP1, NMUR2, NOS2, NPB, NPEPPS, NTRK1, NTSR1, NTSR2, OPRD1, OPRK1,
OPRL1, OPRM1, OSM, P2RX3, P2RX6, P2RX7, PCSK2, PDE8A, PDYN, PENK, PIRT, PITX3, POMK, PPARD, PPM1F, PPP1R14C, PPP2R5D, PRKAR1B, PRKCG, PRLHR, PROKR1, PRX, PSTPIP2, PTGDS, PTGER1,
PTGER3, PTGES, PTGIR, PTGS1, PTGS2, PTPRG, PTPRZ1, RAC3, RALBP1, RBFOX3, S100B, SCN10A, SCN11A, SEMA6C, SHANK3, SLC12A6, SLC17A6, SLC40A1, SLC5A7, SLC6A2, SLC6A9, SMN1, SPP1, SRSF4, SSTR4,
STOML3, TAC1, TACR1, TAMALIN, TLR2, TLR4, TPCN2, TPP1, TRPA1, TRPC6, TRPM3, TRPM8, TRPV1, TRPV3, TRPV4, TSHZ3, UBE3B, UCHL1, UCP2, VWA1, WHRN

Gene list: abnormal pain threshold
increased or decreased average level of perception of pain (Mammalian Phenotype Ontology, MP_0001970)
Link: http://www.informatics.jax.org/searches/Phat.cgi?id=MP:0001970
